Set: MDAMB468
Species: Homo sapiens
Database: Harmonizome dataset DepMap CRISPR Gene Dependency
Link: https://depmap.org/portal/cell_line/ACH-000849
Set type: cell line
Association: gene-cell line associations by sensitivity of cell line to gene knockdown
Measurement: relative cell proliferation

Genes (296):
ZNF879, FKBP9, SPIN4, PANX3, DPP10, NANS, ANKH, GIMAP6, NDN, MAML1, FATE1, OR10G4, MPI, IQCF6, DMXL1, ZNF490, NOTCH3, EOLA1, MME, GNB2, PDIA5, OR6A2, FABP7, LILRA5, OR13C5,
LRRC57, FOXD4L5, SEC23B, EYA2, SCUBE1, GRTP1, SPMIP6, KCNQ1, LNPK, UBALD2, ARHGEF9, RBPMS2, ANKRD46, GRIK2, OR2L13, TRPM1, RIMS2, GNG5, TSPAN17, EXTL1, PRR7, OR9K2, CTHRC1, CCDC180, REV1,
ZNF804A, OR10K2, CBY3, LRFN2, SPATA31A3, MAL, PCDH1, GABRA6, FBP2, ZFAND6, SLC34A1, GNPNAT1, GNB1, COL7A1, EFCAB9, BLM, TLR5, ZNF784, GNG12, LRRC8C, COX15, SLC26A11, SMOX, TGIF1, POTEH,
OR51D1, SLC41A1, GRM8, TEAD3, TLE1, SPACA7, AAK1, JMJD4, JHY, VRK2, BMPER, SOCS4, EPOR, KCNK15, FH, IFT80, CCNB1IP1, ASNS, OR8B4, GTPBP8, OR6B1, KRT72, AGO4, NLGN1, HDGFL1,
APOL3, HPS5, KRTAP17-1, PLA2G12A, RBM18, OR10G3, PRKCSH, C1QTNF5, FAM170B, ACY1, AZIN1, ARL8A, GAST, GRM5, GLDN, EIPR1, EGR2, OR52J3, CATSPERE, SEZ6, ALDH18A1, FSIP2, UQCC1, KIAA1191, ZNF8,
FLOT1, NRSN2, FHL3, UQCC2, TCEANC2, MFF, UBE2G2, MRPL13, IQCF5, DNAJB4, CA9, CCL27, EXOC7, OR4C12, LRRC58, WDR86, CCNJ, MAST3, ZNF705B, CR2, OR2S2, SET, NOSIP, PPCDC, TM4SF1,
RASGEF1C, LMAN2, CCDC51, MEX3C, ALMS1, CCL19, SLC16A14, CLTB, TESK1, COL4A1, TCF20, NUGGC, TM2D2, RMI2, OR2M5, CYP11B2, VPS4B, TEX26, XYLT1, OR10H1, WNT10A, KRT6A, TMSB4X, CIP2A, MYOCD,
ERV3-1, WBP1L, TRIM43, DMAC2, FBXL13, OR2L5, DNAJC19, SEC62, ACKR4, PAPSS2, GLRX, CD300LB, LRRTM3, OTOF, HIBCH, RHO, DOK3, RNF19A, INTS13, C11orf91, POTEM, PAK1, STMN1, WIF1, OLFML3,
UPK1B, SLC16A12, SCAND3, LEMD2, CDCP2, ZNF213, JARID2, SUOX, BPGM, ZNF367, NXPE4, C5orf47, SPNS3, NPC1, BLVRA, R3HDM1, KRTAP6-1, SDHA, CD58, PLD5, AUP1, GEN1, PFDN4, NUDCD1, OR10T2,
OR4K2, POC1A, SH3BGRL3, PTRH2, ADGRG5, GPR85, MRPL42, TUBB2A, CYREN, ZNF3, MRM2, TREML4, PILRB, IFNLR1, SPIRE2, DNASE1L1, TIMM8A, SLC2A13, LTB4R, DZIP1L, USP4, ZNF775, TUFM, FOXL2, CCDC32,
ODF1, PCDHA1, APEH, DCP2, AADACL4, POTEF, IL36A, H2BC17, ZBTB44, LHB, SPOCD1, CYP4F22, SPATA31A7, RAB24, SOX15, ARMC5, PDE9A, MAPK15, OR51B5, ITGB6, UBXN11, ARHGAP29, RBM7, MYH13, KCTD8,
PALB2, VIPAS39, CFAP92, OR6T1, SOX30, KRTCAP2, TLCD5, NUDT16, FAM114A2, NSMCE4A, ALG10B, CTRB1, EFHD2, TMEM232, CDIN1, PDCL, CCL8, MRM3, CASP4, CEP170, EOGT
